# Sjogren's Syndrome

Organism: Homo sapiens
Source: DisGeNET, curated associations
Class: Disease or Syndrome

Associated genes (13):
- STAT4 (signal transducer and activator of transcription 4): score 0.45; CTD; 2 papers
- TNFAIP3 (TNF alpha induced protein 3): score 0.44; CTD; 2 papers
- TNIP1 (TNFAIP3 interacting protein 1): score 0.41; CTD; 1 papers
- GTF2I (general transcription factor IIi): score 0.40; CTD; 1 papers
- IL12A (interleukin 12A): score 0.33; CTD; 1 papers
- PRDM1 (PR/SET domain 1): score 0.30; CTD; 1 papers
- DGKQ (diacylglycerol kinase theta): score 0.30; CTD; 1 papers
- FCGR2A (Fc gamma receptor IIa): score 0.30; CTD; 1 papers
- PTTG1 (PTTG1 regulator of sister chromatid separation, securin): score 0.30; CTD; 1 papers
- ITSN2 (intersectin 2): score 0.30; CTD; 1 papers
- PHIP (PHIP subunit of CUL4-Ring ligase complex): score 0.30; CTD; 1 papers
- IRAK1BP1 (interleukin 1 receptor associated kinase 1 binding protein 1): score 0.30; CTD; 1 papers
- NCF1 (neutrophil cytosolic factor 1): score 0.30; CTD; 1 papers

UMLS: C1527336
